# ATF6-mediated unfolded protein response

Organism: Homo sapiens
Source: miEAA, miRPathDB GO Biological process mature

microRNAs (2):
- hsa-miR-199a-5p
- hsa-miR-6732-5p
